Organism: Homo sapiens
Source: Harmonizome dataset Biocarta Pathways
Set type: pathway
Association: protein-pathway associations from curated pathways
Measurement: association by literature curation

Genes (15):
- IL2RG (interleukin 2 receptor subunit gamma)
- FYN (FYN proto-oncogene, Src family tyrosine kinase)
- ITGA2B (integrin subunit alpha 2b)
- BCL2 (BCL2 apoptosis regulator)
- LCK (LCK proto-oncogene, Src family tyrosine kinase)
- EP300 (EP300 lysine acetyltransferase)
- CREBBP (CREB binding lysine acetyltransferase)
- STAT5A (signal transducer and activator of transcription 5A)
- STAT5B (signal transducer and activator of transcription 5B)
- PIK3R1 (phosphoinositide-3-kinase regulatory subunit 1)
- JAK3 (Janus kinase 3)
- NMI (N-myc and STAT interactor)
- PTK2B (protein tyrosine kinase 2 beta)
- PIK3CA (phosphatidylinositol-4,5-bisphosphate 3-kinase catalytic subunit alpha)
- JAK1 (Janus kinase 1)

Set: il-7 signal transduction
Link: http://cgap.nci.nih.gov/Pathways/BioCarta/h_il7Pathway
